Curated Gene Ontology annotations of one organism
Evidence codes: IPI physical interaction; ISS sequence or structural similarity

glycoprotein biosynthetic process (biological process, GO:0009101)
- FUT1 (Galactoside alpha-(1,2)-fucosyltransferase 1): involved in, ISS

olfactory bulb development (biological process, GO:0021772)
- FUT1: involved in, ISS

positive regulation of cell-matrix adhesion (biological process, GO:0001954)
- FUT1: involved in, ISS

positive regulation of endothelial cell migration (biological process, GO:0010595)
- FUT1: involved in, ISS

positive regulation of endothelial cell-matrix adhesion (biological process, GO:1904906)
- FUT1: involved in, ISS

positive regulation of sprouting angiogenesis (biological process, GO:1903672)
- FUT1: involved in, ISS

alpha-(1,2)-fucosyltransferase activity (molecular function, GO:0031127)
- FUT1: enables, ISS

identical protein binding (molecular function, GO:0042802)
- Q2Y080 (Peptidyl-prolyl cis-trans isomerase): enables, IPI with UniProtKB:Q2Y080 PMID:15919943; enables, IPI with UniProtKB:Q2Y080 PMID:16254380

protein binding (molecular function, GO:0005515)
- Q2Y080: enables, IPI with UniProtKB:Q9C035-1 PMID:15919943

quinol-cytochrome-c reductase activity (molecular function, GO:0008121)
- UQCRFS1 (Cytochrome b-c1 complex subunit Rieske, mitochondrial): enables, ISS

mitochondrial inner membrane (cellular component, GO:0005743)
- COX4I1 (Cytochrome c oxidase subunit 4 isoform 1, mitochondrial): located in, ISS

Organism: Aotus azarae
